# lipoprotein catabolic process

Organism: Homo sapiens
Source: Harmonizome dataset GO Biological Process Annotations 2025
Set type: biological process
Association: gene-biological process associations from curated gene annotations
Measurement: association by literature curation

The chemical reactions and pathways resulting in the breakdown of any conjugated, water-soluble protein in which the nonprotein group consists of a lipid or lipids. (Gene Ontology, GO_0042159)

Genes (10):
LYPLA2, ABHD17C, ABHD10, ABHD17B, APOC2, NOTUM, LYPLA1, CTSD, PPT1, ABHD17A

Link: http://amigo.geneontology.org/amigo/term/GO:0042159
